Organism: Homo sapiens
Source: Enrichr library Rare Diseases AutoRIF Gene Lists
Set type: genes associated with a disease
Resource: https://amp.pharm.mssm.edu/geneshot/

Genes (66):
- ACE (angiotensin I converting enzyme)
- ADRB2 (adrenoceptor beta 2)
- AFM (afamin)
- AGL (amylo-alpha-1,6-glucosidase and 4-alpha-glucanotransferase)
- AKT1 (AKT serine/threonine kinase 1)
- AMPD1 (adenosine monophosphate deaminase 1)
- ATP2A1 (ATPase sarcoplasmic/endoplasmic reticulum Ca2+ transporting 1)
- CA2 (carbonic anhydrase 2)
- CAD (carbamoyl-phosphate synthetase 2, aspartate transcarbamylase, and dihydroorotase)
- CARM1 (coactivator associated arginine methyltransferase 1)
- CD36 (CD36 molecule (CD36 blood group))
- CIC (capicua transcriptional repressor)
- COIL (coilin)
- CTRL (chymotrypsin like)
- DBP (D-box binding PAR bZIP transcription factor)
- ELANE (elastase, neutrophil expressed)
- FEV (FEV transcription factor, ETS family member)
- GAA (alpha glucosidase)
- GBE1 (1,4-alpha-glucan branching enzyme 1)
- GCLC (glutamate-cysteine ligase catalytic subunit)
- GCLM (glutamate-cysteine ligase modifier subunit)
- GPT (glutamic--pyruvic transaminase)
- GYS1 (glycogen synthase 1)
- HEBP1 (heme binding protein 1)
- HMOX1 (heme oxygenase 1)
- HP (haptoglobin)
- IARS1 (isoleucyl-tRNA synthetase 1)
- IGF1 (insulin like growth factor 1)
- IGF2 (insulin like growth factor 2)
- IGF2R (insulin like growth factor 2 receptor)
- KCNJ2 (potassium inwardly rectifying channel subfamily J member 2)
- KEAP1 (kelch like ECH associated protein 1)
- LAMP2 (lysosome associated membrane protein 2)
- M6PR (mannose-6-phosphate receptor, cation dependent)
- MARCO (macrophage receptor with collagenous structure)
- MGA (MAX dimerization protein MGA)
- MIP (major intrinsic protein of lens fiber)
- MMP3 (matrix metallopeptidase 3)
- MSN (moesin)
- MTM1 (myotubularin 1)
- MYC (MYC proto-oncogene, bHLH transcription factor)
- NFE2L2 (NFE2 like bZIP transcription factor 2)
- NMI (N-myc and STAT interactor)
- NQO1 (NAD(P)H quinone dehydrogenase 1)
- PERP (p53 apoptosis effector related to PMP22)
- PGAM2 (phosphoglycerate mutase 2)
- PGC (progastricsin)
- PIP (prolactin induced protein)
- PRKAA2 (protein kinase AMP-activated catalytic subunit alpha 2)
- PRKAG3 (protein kinase AMP-activated non-catalytic subunit gamma 3)
- PRKCE (protein kinase C epsilon)
- PRKCQ (protein kinase C theta)
- PRMT1 (protein arginine methyltransferase 1)
- PRMT6 (protein arginine methyltransferase 6)
- PYGM (glycogen phosphorylase, muscle associated)
- RAC1 (Rac family small GTPase 1)
- RHO (rhodopsin)
- RPE (ribulose-5-phosphate-3-epimerase)
- SLA (Src like adaptor)
- SLC16A4 (solute carrier family 16 member 4)
- SLC2A1 (solute carrier family 2 member 1)
- SLC2A4 (solute carrier family 2 member 4)
- STAM (signal transducing adaptor molecule)
- TG (thyroglobulin)
- TNF (tumor necrosis factor)
- TYR (tyrosinase)

Set: Glycogen storage disease type 0 muscle
